Phenotype: Medial flaring of the eyebrow
Species: Homo sapiens
Database: Human Phenotype Ontology gene annotations
Description: An abnormal distribution of eyebrow hair growth in the medial direction.
Identifier: HP:0010747
Synonyms: Medially flared eyebrows
Parent terms: is a Abnormal eyebrow morphology

Genes with this phenotype in their diseases (40):
- CFAP418 (cilia and flagella associated protein 418): Bardet-Biedl syndrome (ORPHA:110, occasional)
- NPHP1 (nephrocystin 1): Bardet-Biedl syndrome (ORPHA:110, occasional)
- BBS12 (Bardet-Biedl syndrome 12): Bardet-Biedl syndrome (ORPHA:110, occasional)
- MKKS (MKKS centrosomal shuttling protein): Bardet-Biedl syndrome (ORPHA:110, occasional)
- BBS7 (Bardet-Biedl syndrome 7): Bardet-Biedl syndrome (ORPHA:110, occasional)
- ARL6 (ARF like GTPase 6): Bardet-Biedl syndrome (ORPHA:110, occasional)
- APTX (aprataxin): Ataxia-oculomotor apraxia type 1 (ORPHA:1168, very frequent)
- SCLT1 (sodium channel and clathrin linker 1): Bardet-Biedl syndrome (ORPHA:110, occasional)
- WDPCP (WD repeat containing planar cell polarity effector): Bardet-Biedl syndrome (ORPHA:110, occasional)
- BBS5 (Bardet-Biedl syndrome 5): Bardet-Biedl syndrome (ORPHA:110, occasional)
- RNU2-2 (RNA, U2 small nuclear 2): developmental and epileptic encephalopathy 119 (OMIM:621304, 1/7)
- BBS9 (Bardet-Biedl syndrome 9): Bardet-Biedl syndrome (ORPHA:110, occasional)
- UBAP2L (ubiquitin associated protein 2 like): neurodevelopmental disorder with impaired language, behavioral abnormalities, and dysmorphic facies (OMIM:620494, 2/2)
- CEP19 (centrosomal protein 19): Bardet-Biedl syndrome (ORPHA:110, occasional)
- TTC8 (tetratricopeptide repeat domain 8): Bardet-Biedl syndrome (ORPHA:110, occasional)
- TRIM32 (tripartite motif containing 32): Bardet-Biedl syndrome (ORPHA:110, occasional)
- SIN3A (SIN3 transcription regulator family member A): chromosome 15q24 deletion syndrome (OMIM:613406)
- GNB2 (G protein subunit beta 2): neurodevelopmental disorder with hypotonia and dysmorphic facies (OMIM:619503, 2/12)
- BBS10 (Bardet-Biedl syndrome 10): Bardet-Biedl syndrome (ORPHA:110, occasional)
- HIVEP2 (HIVEP zinc finger 2): intellectual developmental disorder, autosomal dominant 43 (OMIM:616977, 1/1)
- ELN (elastin): Williams-Beuren syndrome (OMIM:194050, frequent)
- SCAPER (S-phase cyclin A associated protein in the ER): Bardet-Biedl syndrome (ORPHA:110, occasional)
- BBS4 (Bardet-Biedl syndrome 4): Bardet-Biedl syndrome (ORPHA:110, occasional)
- IFT172 (intraflagellar transport 172): Bardet-Biedl syndrome (ORPHA:110, occasional)
- ATXN7L3 (ataxin 7 like 3): Harel-Tora neurodevelopmental syndrome (OMIM:621377, 1/9)
- FRA10AC1 (FRA10A associated CGG repeat 1): neurodevelopmental disorder with growth retardation, dysmorphic facies, and corpus callosum abnormalities (OMIM:620113, 3/5)
- IFT27 (intraflagellar transport 27): Bardet-Biedl syndrome (ORPHA:110, occasional)
- MKS1 (MKS transition zone complex subunit 1): Bardet-Biedl syndrome (ORPHA:110, occasional)
- PRKD1 (protein kinase D1): congenital heart defects and ectodermal dysplasia (OMIM:617364, 1/3)
- CEP290 (centrosomal protein 290): Bardet-Biedl syndrome (ORPHA:110, occasional)
- NRCAM (neuronal cell adhesion molecule): neurodevelopmental disorder with neuromuscular and skeletal abnormalities (OMIM:619833, 1/8)
- IFT74 (intraflagellar transport 74): Bardet-Biedl syndrome (ORPHA:110, occasional)
- BBIP1 (BBSome interacting protein 1): Bardet-Biedl syndrome (ORPHA:110, occasional)
- MLXIPL (MLX interacting protein like): Williams-Beuren syndrome (OMIM:194050, frequent)
- BBS1 (Bardet-Biedl syndrome 1): Bardet-Biedl syndrome (ORPHA:110, occasional)
- SDCCAG8 (SHH signaling and ciliogenesis regulator SDCCAG8): Bardet-Biedl syndrome (ORPHA:110, occasional)
- ABL1 (ABL proto-oncogene 1, non-receptor tyrosine kinase): congenital heart defects and skeletal malformations syndrome (OMIM:617602, 1/6)
- LZTFL1 (leucine zipper transcription factor like 1): Bardet-Biedl syndrome (ORPHA:110, occasional)
- BBS2 (Bardet-Biedl syndrome 2): Bardet-Biedl syndrome (ORPHA:110, occasional)
- MDGA2 (MAM domain containing glycosylphosphatidylinositol anchor 2): developmental and epileptic encephalopathy 122 (OMIM:621608, 2/8)
